# Balkan nephropathy

Organism: Rattus norvegicus
Source: Rat Genome Database disease ontology annotations
Evidence codes: ISO sequence orthology

An interstitial nephritis endemic to the regions along the Danube river, in the modern countries of Croatia, Bosnia and Herzegovina, Serbia, Romania and Bulgaria.

Genes annotated directly (1):
- Tp53 (tumor protein p53): ISO from CTD PMID:22071594

Identifier: DOID:3052
Synonyms: Balkan endemic nephropathy; Danubian endemic familial nephropathy; DEFN
Parent terms: is a interstitial nephritis
